Panel: Dilated Cardiomyopathy
Species: Homo sapiens
Database: PanelApp Australia gene panels (green: diagnostic grade; amber: borderline; red: low evidence)
Description: This panel was developed and is maintained by VCGS. It contains genes typically associated with isolated dilated cardiomyopathy, with onset in adolescence or adulthood. For early onset dilated cardiomyopathy, or in the presence of additional features suggestive of an underlying metabolic or syndromic disorder please consider the Cardiomyopathy_Paediatric panel. Where the type of cardiomyopathy is unclear, consider using the Cardiomyopathy Superpanel. This panel has been compared against the Genomics England 'Dilated Cardiomyopathy - teen and adult' panel with all discrepancies resolved and reciprocal feedback provided to Genomics England 5/8/2020. The panel is aligned with the assessments of DCM genes by ClinGen, Jordan E et al, 2021, PMID 33947203.
Parent terms: is a Cardiovascular disorders

Genes on the panel (73):
- PDLIM3 (PDZ and LIM domain 3): red, (monoallelic; Dilated cardiomyopathy, MONDO:0005021)
- TMPO (thymopoietin): red, (monoallelic; Dilated cardiomyopathy, MONDO:0005021)
- NEBL (nebulette): amber, (monoallelic; Hypertrophic cardiomyopathy; dilated cardiomyopathy) PMID:27186169
- PSEN1 (presenilin 1): red, (monoallelic; Dilated cardiomyopathy, MONDO:0005021)
- NKX2-5 (NK2 homeobox 5): green, (monoallelic; Dilated cardiomyopathy) PMID:39018455 PMID:37326999
- CTF1 (cardiotrophin 1): red, (monoallelic; dilated cardiomyopathy MONDO:0005021, CTF1-related) PMID:11058912 PMID:24503780
- LDB3 (LIM domain binding 3): amber, (monoallelic; Cardiomyopathy, dilated, 1C, with or without LVNC MIM#601493) PMID:26419279 PMID:16427346
- PLN (phospholamban): green, (monoallelic; Cardiomyopathy, dilated, 1P, MIM# 609909) PMID:33947203
- LAMP2 (lysosome associated membrane protein 2): green, (x-linked; Danon disease, MIM#300257) PMID:25228319 PMID:27165304
- LMNA (lamin A/C): green, (monoallelic; Cardiomyopathy, dilated, 1A, MIM# 115200) PMID:33947203
- MYLK3 (myosin light chain kinase 3): amber, (both monoallelic and biallelic; dilated cardiomyopathy, MONDO:0005021, MYLK3-related) PMID:29235529 PMID:31244672
- BMP10 (bone morphogenetic protein 10): red, (monoallelic; Dilated cardiomyopathy MONDO:0005021) PMID:36673052
- CDH2 (cadherin 2): red, (monoallelic; Arrhythmogenic right ventricular dysplasia, familial, 14 MIM#618920) PMID:28280076 PMID:15662031
- JUP (junction plakoglobin): amber, (biallelic; Arrhythmogenic right ventricular dysplasia 12 (MIM#611528); Naxos disease, MIM#	601214)
- BAG3 (BAG cochaperone 3): green, (monoallelic; Cardiomyopathy, dilated, 1HH, MIM# 613881; MONDO:0013479) PMID:21353195 PMID:25008357
- VEZF1 (vascular endothelial zinc finger 1): red, (monoallelic; dilated cardiomyopathy MONDO:0005021) PMID:36657711
- LAMA4 (laminin subunit alpha 4): red, (monoallelic; Cardiomyopathy, dilated, 1JJ (MIM#615235)) PMID:17646580 PMID:26406308
- PKP2 (plakophilin 2): green, (biallelic; Arrhythmogenic right ventricular dysplasia 9 (MIM#609040); Dilated cardiomyopathy, MONDO:0005021, PKP2-related) PMID:15489853 PMID:16567567
- TMEM43 (transmembrane protein 43): amber, (monoallelic; Arrhythmogenic right ventricular dysplasia 5 (MIM# 	604400)) PMID:18313022 PMID:21214875
- VCL (vinculin): green, (monoallelic; Cardiomyopathy, dilated, 1W, MIM# 611407) PMID:31983221 PMID:32516855
- DSP (desmoplakin): green, (both monoallelic and biallelic; Dilated cardiomyopathy with woolly hair, keratoderma, and tooth agenesis, MIM# 615821; Cardiomyopathy, dilated, with woolly hair and keratoderma, MIM# 605676) PMID:31983221 PMID:24108106
- CHRM2 (cholinergic receptor muscarinic 2): red, (monoallelic; Familial Dilated Cardiomyopathy MONDO#0016333, CHRM2-related) PMID:23743182 PMID:18451336
- FLNC (filamin C): green, (monoallelic; Dilated cardiomyopathy) PMID:30067491 PMID:28008423
- ALMS1 (ALMS1 centrosome and basal body associated protein): green, (biallelic; Cardiomyopathy, MONDO:0004994) PMID:15689433
- EMD (emerin): green, (x-linked; Emery-Dreifuss muscular dystrophy 1, X-linked MIM#310300) PMID:18266676 PMID:24997722
- ETS1 (ETS proto-oncogene 1, transcription factor): red, (monoallelic; Familial dilated cardiomyopathy, MONDO:0016333, ETS1-related) PMID:40870883
- DES (desmin): green, (monoallelic; Cardiomyopathy, dilated, 1I, MIM# 604765; MONDO:0011482)
- ANKRD1 (ankyrin repeat domain 1): red, (monoallelic; Dilated cardiomyopathy) PMID:19608030 PMID:19525294
- FBN1 (fibrillin 1): amber, (monoallelic; MONDO:0007947 Marfan Syndrome) PMID:24531548
- NEXN (nexilin F-actin binding protein): green, (monoallelic; Cardiomyopathy, dilated, 1CC, MIM# 613122) PMID:19881492 PMID:28416588
- ILK (integrin linked kinase): red, (monoallelic; Dilated cardiomyopathy) PMID:17646580 PMID:27886618
- DSG2 (desmoglein 2): amber, (both monoallelic and biallelic; Arrhythmogenic right ventricular dysplasia, 10, 610193; Cardiomyopathy, dilated, 1BB, 612877) PMID:23071725 PMID:33949662
- TBX5 (T-box transcription factor 5): green, (monoallelic; Holt-Oram syndrome, MIM#	142900; Dilated cardiomyopathy) PMID:32449309 PMID:32236096
- MYL3 (myosin light chain 3): red, (monoallelic; Dilated cardiomyopathy, MONDO:0005021)
- MYZAP (myocardial zonula adherens protein): green, (biallelic; Cardiomyopathy, dilated, 2K, MIM#	620894) PMID:34899865 PMID:35840178
- TBX20 (T-box transcription factor 20): green, (monoallelic; Dilated cardiomyopathy, MONDO:0005021, TBX20-related) PMID:26118961 PMID:17668378
- GATA6 (GATA binding protein 6): amber, (monoallelic; Dilated cardiomyopathy) PMID:25119427 PMID:31301121
- TNNI3 (troponin I3, cardiac type): green, (monoallelic; Cardiomyopathy, dilated, 1FF, MIM#613286) PMID:15607392 PMID:22464770
- CRYAB (crystallin alpha B): red, (monoallelic; Cardiomyopathy, dilated, 1II, MIM#615184) PMID:16793013 PMID:16483541
- ABCC9 (ATP binding cassette subfamily C member 9): amber, (monoallelic; dilated cardiomyopathy 1O MONDO:0012062) PMID:15034580
- TTN (titin): green, (monoallelic; Cardiomyopathy, dilated, 1G, MIM#604145) PMID:22335739 PMID:25589632
- CAP2 (cyclase associated actin cytoskeleton regulatory protein 2): green, (biallelic; Cardiomyopathy, dilated, 2I (MIM#620462)) PMID:33083013
- KLF13 (KLF transcription factor 13): amber, (monoallelic; Dilated cardiomyopathy - MONDO:0005021, KLF13-related) PMID:41201692
- MYBPC3 (myosin binding protein C3): red, (monoallelic; Cardiomyopathy, dilated, 1MM, MIM#615396)
- PRDM16 (PR/SET domain 16): green, (monoallelic; Cardiomyopathy, dilated, 1LL MIM#615373; Left ventricular noncompaction 8 MIM#615373) PMID:24387995
- TCAP (titin-cap): red, (monoallelic; Muscular dystrophy, limb-girdle, autosomal recessive 7 (MIM#	601954); Cardiomyopathy, hypertrophic, 25 (MIM# 	607487)) PMID:31303467 PMID:15582318
- FBXO32 (F-box protein 32): amber, (biallelic; Dilated cardiomyopathy, MONDO:0005021, FBXO32-related) PMID:36344977 PMID:34272480
- TAFAZZIN (tafazzin, phospholipid-lysophospholipid transacylase): red, (x-linked; Barth syndrome (MIM# 302060))
- TNNC1 (troponin C1, slow skeletal and cardiac type): green, (monoallelic; Cardiomyopathy, dilated, 1Z, MIM# 611879; MONDO:0012745) PMID:33947203 PMID:31983221
- PPCS (phosphopantothenoylcysteine synthetase): red, (biallelic; Cardiomyopathy, dilated, 2C, MIM#	618189) PMID:29754768
- C10orf71 (chromosome 10 open reading frame 71): green, (monoallelic; Cardiomyopathy, dilated, 1QQ, MIM# 621251) PMID:38950288
- SLC6A6 (solute carrier family 6 member 6): amber, (biallelic; Hypotaurinaemic retinal degeneration and cardiomyopathy (HTRDC), MIM#145350; Early retinal degeneration) PMID:31345061 PMID:31903486
- ACTN2 (actinin alpha 2): green, (monoallelic; Cardiomyopathy, dilated, 1AA, with or without LVNC, MIM# 612158; ACTN2-related cardiac and skeletal myopathy, MONDO:0700349) PMID:20474083 PMID:25224718
- DOLK (dolichol kinase): amber, (biallelic; Congenital disorder of glycosylation, type Im	MIM#610768) PMID:31741824 PMID:28816422
- FKTN (fukutin): amber, (biallelic; Cardiomyopathy, dilated, 1X MIM#611615) PMID:17036286 PMID:19015585
- TNNI3K (TNNI3 interacting kinase): green, (monoallelic; Cardiac conduction disease with or without dilated cardiomyopathy, MIM#	616117) PMID:30010057 PMID:29355681
- MYOM1 (myomesin 1): amber, (monoallelic; Dilated cardiomyopathy, MONDO:0005021, MYOM1-related) PMID:27600940 PMID:26656175
- BAG5 (BAG cochaperone 5): green, (biallelic; Cardiomyopathy, dilated, 2F, MIM#	619747) PMID:35044787
- DMD (dystrophin): green, (x-linked; Cardiomyopathy, dilated, 3B (MIM#302045)) PMID:26066469
- ACTC1 (actin alpha cardiac muscle 1): green, (monoallelic; Cardiomyopathy, dilated, 1R, MIM# 613424) PMID:31430208 PMID:30384889
- RBM20 (RNA binding motif protein 20): green, (monoallelic; Cardiomyopathy, dilated, 1DD 613172 AD) PMID:30871351 PMID:33947203
- ALPK3 (alpha kinase 3): green, (biallelic; Cardiomyopathy, familial hypertrophic 27, MIM# 618052) PMID:26846950 PMID:27106955
- CSRP3 (cysteine and glycine rich protein 3): red, (monoallelic; Cardiomyopathy, dilated, 1M MIM#607482) PMID:12507422 PMID:14567970
- JPH2 (junctophilin 2): green, (both monoallelic and biallelic (but biallelic mutations cause a more severe disease form); Cardiomyopathy, dilated, 2E, MIM# 619492) PMID:29540472 PMID:31227780
- FKRP (fukutin related protein): green, (biallelic; Muscular dystrophy-dystroglycanopathy (limb-girdle), type C, 5, 607155)
- SOD2 (superoxide dismutase 2): red, (biallelic; Dilated cardiomyopathy MONDO:0005021, lethal neonatal, SOD2-related) PMID:31494578
- TNNT2 (troponin T2, cardiac type): green, (monoallelic; Cardiomyopathy, dilated, 1D, MIM# 601494) PMID:33947203 PMID:11106718
- HSPB6 (heat shock protein family B (small) member 6): red, (monoallelic; Dilated cardiomyopathy, MONDO:0005021, HSPB6-related) PMID:29157081
- PLEKHM2 (pleckstrin homology and RUN domain containing M2): amber, (biallelic; Dilated cardiomyopathy MONDO:0005021) PMID:35862026 PMID:26464484
- SCN5A (sodium voltage-gated channel alpha subunit 5): green, (monoallelic; Cardiomyopathy, dilated, 1E, MIM# 601154; Multifocal ectopic Purkinje-related premature contractions (MEPPC) syndrome) PMID:22766342 PMID:41159261
- MYH7 (myosin heavy chain 7): green, (monoallelic; Cardiomyopathy, dilated, 1S, MIM# 613426; MONDO:0013262) PMID:21483645 PMID:30874888
- TPM1 (tropomyosin 1): green, (monoallelic; Cardiomyopathy, dilated, 1Y, MIM# 611878) PMID:11273725 PMID:23147248
- DSC2 (desmocollin 2): red, (both monoallelic and biallelic; Arrhythmogenic right ventricular dysplasia 11 with or without mild palmoplantar keratoderma and woolly hair MIM#610476) PMID:21859740
